microRNA set: symmetric, GABA-ergic, inhibitory synapse (GO:0098983)
Species: Homo sapiens
Database: miEAA, GO Annotations indirect mature

microRNAs (122):
- hsa-miR-23c
- hsa-miR-1249-5p
- hsa-miR-6825-5p
- hsa-miR-129-2-3p
- hsa-miR-4797-5p
- hsa-miR-4516
- hsa-miR-4728-5p
- hsa-miR-6809-3p
- hsa-miR-511-3p
- hsa-miR-5003-3p
- hsa-miR-6867-5p
- hsa-miR-200b-3p
- hsa-miR-8066
- hsa-miR-3179
- hsa-miR-3180-5p
- hsa-miR-6507-5p
- hsa-miR-124-3p
- hsa-miR-942-5p
- hsa-miR-4689
- hsa-miR-1243
- hsa-miR-6794-5p
- hsa-miR-6870-5p
- hsa-miR-382-3p
- hsa-miR-3689d
- hsa-miR-203b-5p
- hsa-miR-3654
- hsa-miR-5011-3p
- hsa-miR-429
- hsa-miR-6758-3p
- hsa-miR-323a-3p
- hsa-miR-6873-3p
- hsa-miR-4784
- hsa-miR-129-1-3p
- hsa-miR-6817-3p
- hsa-miR-502-3p
- hsa-miR-6837-5p
- hsa-miR-6501-3p
- hsa-miR-6731-5p
- hsa-miR-525-5p
- hsa-miR-7-1-3p
- hsa-miR-4716-3p
- hsa-miR-26b-5p
- hsa-miR-6851-5p
- hsa-miR-4711-3p
- hsa-miR-6083
- hsa-miR-223-5p
- hsa-miR-3913-3p
- hsa-miR-1250-3p
- hsa-miR-4688
- hsa-miR-5580-3p
- hsa-miR-627-3p
- hsa-miR-335-5p
- hsa-miR-1277-5p
- hsa-miR-5703
- hsa-miR-4510
- hsa-miR-190a-3p
- hsa-miR-6129
- hsa-miR-550b-3p
- hsa-miR-6770-5p
- hsa-miR-378a-3p
- hsa-miR-7110-3p
- hsa-miR-7704
- hsa-miR-3154
- hsa-miR-130b-5p
- hsa-miR-8085
- hsa-miR-6760-5p
- hsa-miR-4666b
- hsa-miR-4723-5p
- hsa-miR-7106-5p
- hsa-miR-1237-3p
- hsa-miR-6883-5p
- hsa-miR-6890-5p
- hsa-miR-6743-5p
- hsa-miR-149-3p
- hsa-miR-4710
- hsa-miR-200c-3p
- hsa-miR-139-3p
- hsa-miR-6833-3p
- hsa-miR-2681-3p
- hsa-miR-6134
- hsa-miR-574-5p
- hsa-miR-7-2-3p
- hsa-miR-1248
- hsa-miR-153-5p
- hsa-miR-132-5p
- hsa-miR-5011-5p
- hsa-miR-520a-5p
- hsa-miR-6133
- hsa-miR-7855-5p
- hsa-miR-7113-5p
- hsa-miR-6886-3p
- hsa-miR-6718-5p
- hsa-miR-4685-5p
- hsa-miR-5698
- hsa-miR-6797-5p
- hsa-miR-6831-3p
- hsa-miR-4434
- hsa-miR-6128
- hsa-miR-501-3p
- hsa-miR-5189-5p
- hsa-miR-15b-3p
- hsa-miR-6798-5p
- hsa-miR-23b-3p
- hsa-miR-4753-3p
- hsa-miR-6843-3p
- hsa-miR-5187-3p
- hsa-miR-615-5p
- hsa-miR-122-5p
- hsa-miR-6785-5p
- hsa-miR-4768-5p
- hsa-miR-23a-3p
- hsa-miR-6130
- hsa-miR-6848-3p
- hsa-miR-6127
- hsa-miR-6504-3p
- hsa-miR-6858-5p
- hsa-miR-130a-5p
- hsa-miR-7111-5p
- hsa-miR-148b-3p
- hsa-miR-765
- hsa-miR-1324
- hsa-miR-3150b-3p
